# multiseptate cell in stationary phase

Organism: Schizosaccharomyces pombe
Source: PomBase single-locus phenotype annotations

A cell phenotype in which a cell contains more than one septum when the population in which the cell is found is in stationary phase.

Genes whose perturbation gives this phenotype (1):
- par1 (serine/threonine protein phosphatase PP2A regulatory subunit B-56 Par1): par1delta (deletion, microscopy) PMID:11380623; par1delta (deletion, microscopy) PMID:10757751

Identifier: FYPO:0004297
Parent terms: is a multiseptate cell
